negative regulation of plasma membrane bounded cell projection assembly
Mus musculus, Gene Ontology annotations

Any process that stops, prevents or reduces the frequency, rate or extent of plasma membrane bounded cell projection assembly.

Identifier: GO:0120033
Parent terms: is a negative regulation of cell projection organization; is a regulation of plasma membrane bounded cell projection assembly
Regulates: negatively regulates plasma membrane bounded cell projection assembly
Child terms with annotated genes: negative regulation of lamellipodium assembly (5); negative regulation of filopodium assembly (4); negative regulation of podosome assembly (1); negative regulation of ruffle assembly (6); negative regulation of cilium assembly (26); negative regulation of microvillus assembly (1); negative regulation of bleb assembly (1); negative regulation of dendritic cell dendrite assembly (1)
Aspect: biological process
Evidence codes: ISO sequence orthology

Genes annotated directly (1):
- Anp32a (acidic nuclear phosphoprotein 32 family member A): involved in, ISO

Further genes annotated to more specific terms (45):
Hrg Cdk10 Arhgap44 Kif24 Cep128 Plxnb3 Luzp1 Yap1 Mphosph9 Rap1gap Evl Wdr44 Cep97 Tchp Akt1 Slit2 Kank1 Lpar1 Pfn2 Ccp110 Stap1 Nrxn1 Mak Prkcd Usp9x
Rab3ip Dnm2 Tbc1d7 Rab10 Tacstd2 Lima1 Ccl21a Trim32 Limk2 Tesk1 Arhgap24 Gdi2 Odf2l Evi5l Actr3 Tbc1d30 Arhgef2 Cfl1 Marchf7 Abi3
